Curated Gene Ontology annotations of one organism
Evidence codes: ISS sequence or structural similarity

mitochondrial inner membrane (cellular component, GO:0005743)
- MT-CYB (Cytochrome b): located in, ISS

Organism: Crocidura lasiura
